# DNA-templated transcription

Organism: Caenorhabditis elegans
Source: Gene Ontology annotations
Aspect: biological process
Evidence codes: IEA electronic annotation; IMP mutant phenotype; ISS sequence or structural similarity

The synthesis of an RNA transcript from a DNA template.

Genes annotated directly (2):
- ama-1 (DNA-directed RNA polymerase II subunit RPB1): involved in, IMP PMID:8812143; IEA
- T24G10.2 (DM2 domain-containing protein): involved in, ISS

Genes annotated directly: involved in, IEA (239):
C06A6.2, C29F9.5, C52B9.19, cbp-2, cdc-5L, cebp-1, cebp-2, dpr-1, elf-1, ets-8, ets-9, eyg-1, F10E7.11, F19F10.1, F22F1.3, F28F8.7, grld-1, gtf-2E1, gtf-2E2, gtf-2H1, gtf-2H2C, hira-1, let-526, let-611, lin-1,
lin-40, lin-9, madf-1, madf-10, madf-11, madf-2, madf-3, madf-4, madf-5, madf-6, madf-8, madf-9, mbf-1, nhr-101, nhr-102, nhr-104, nhr-109, nhr-110, nhr-112, nhr-113, nhr-116, nhr-118, nhr-119, nhr-120, nhr-122,
nhr-123, nhr-126, nhr-128, nhr-129, nhr-131, nhr-132, nhr-135, nhr-137, nhr-138, nhr-139, nhr-140, nhr-141, nhr-142, nhr-143, nhr-145, nhr-146, nhr-147, nhr-148, nhr-149, nhr-15, nhr-152, nhr-155, nhr-156, nhr-157, nhr-158,
nhr-159, nhr-161, nhr-162, nhr-163, nhr-165, nhr-166, nhr-168, nhr-17, nhr-170, nhr-171, nhr-172, nhr-173, nhr-175, nhr-177, nhr-178, nhr-179, nhr-180, nhr-181, nhr-182, nhr-183, nhr-184, nhr-185, nhr-186, nhr-187, nhr-188,
nhr-189, nhr-190, nhr-192, nhr-193, nhr-195, nhr-196, nhr-198, nhr-201, nhr-202, nhr-203, nhr-204, nhr-205, nhr-206, nhr-207, nhr-208, nhr-21, nhr-210, nhr-211, nhr-212, nhr-214, nhr-216, nhr-219, nhr-221, nhr-222, nhr-223,
nhr-225, nhr-226, nhr-227, nhr-228, nhr-229, nhr-230, nhr-231, nhr-232, nhr-234, nhr-236, nhr-237, nhr-238, nhr-239, nhr-241, nhr-242, nhr-243, nhr-245, nhr-247, nhr-248, nhr-251, nhr-252, nhr-253, nhr-254, nhr-255, nhr-256,
nhr-257, nhr-258, nhr-26, nhr-260, nhr-261, nhr-262, nhr-264, nhr-265, nhr-267, nhr-269, nhr-270, nhr-271, nhr-272, nhr-273, nhr-274, nhr-275, nhr-276, nhr-277, nhr-281, nhr-283, nhr-285, nhr-286, nhr-290, nhr-291, nhr-30,
nhr-32, nhr-36, nhr-37, nhr-38, nhr-39, nhr-41, nhr-45, nhr-46, nhr-50, nhr-56, nhr-58, nhr-63, nhr-70, nhr-72, nhr-73, nhr-74, nhr-78, nhr-81, nhr-82, nhr-84, nhr-87, nhr-88, nhr-92, nhr-93, nhr-94,
nhr-95, nhr-99, npax-1, npax-2, npax-3, npax-4, rpac-19, rpac-40, rpb-10, rpb-11, rpb-12, rpb-2, rpb-3, rpb-5, rpb-6, rpb-7, rpb-8, rpb-9, rpc-1, rpc-11, rpc-2, rpc-25, rpoa-1, rpoa-12, rpoa-2,
rpoa-49, rpom-1, svh-5, T07F8.4, T22B7.4, T24H10.1, taf-4, W06E11.1, Y105C5A.1, Y17G9B.8, zip-2, zip-4, zip-7, zip-8

Further genes annotated to more specific terms (98):
- atfs-1 (Stress activated transcription factor atfs-1)
- B0336.13 (Transcription initiation factor IIA small chain homolog)
- brf-1 (B-related factor 1)
- C05C10.2 (DNA2/NAM7 helicase-like C-terminal domain-containing protein;putative ATP-dependent helicase C05C10.2)
- C27F2.10 (PCI domain-containing protein 2 homolog)
- cdc-73 (Cell division cycle protein 73)
- cdk-7 (Cyclin-dependent kinase 7)
- cdk-9 (putative cyclin-dependent kinase 9)
- ctr-9 (RNA polymerase-associated protein CTR9)
- cyh-1 (Cyclin-H)
- dao-5 (Nucleolar protein dao-5)
- drap-1 (Transcription factor CBF/NF-Y/archaeal histone domain-containing protein)
- dro-1 (Protein Dr1)
- eaf-1 (Ell-associated factor Eaf)
- elb-1 (Ubiquitin-like domain-containing protein)
- ell-1 (OCEL domain-containing protein)
- elof-1 (Transcription elongation factor 1 homolog)
- emb-5 (Suppressor of Ty 6 homolog)
- eri-7 (Enhanced RNAI (RNA interference))
- F10E9.4 (uncharacterized protein)
- F23H11.2 (TATA box-binding protein-associated factor RNA polymerase I subunit B)
- F26E4.4 (DNA-directed RNA polymerase III subunit RPC4)
- F56B3.4 (RNA polymerase II-associated protein 1 N-terminal domain-containing protein;RPAP1_N domain-containing protein)
- gtf-2A2 (Transcription initiation factor IIA subunit 2)
- gtf-2F1 (Transcription initiation factor IIF subunit alpha)
- gtf-2F2 (General transcription factor IIF subunit 2)
- gtf-2H3 (General transcription factor IIH subunit 3)
- gtf-2H4 (General transcription factor IIH subunit 4)
- gtf-2H5 (General transcription and DNA repair factor IIH subunit TFB5)
- hzl-1 (DNA2/NAM7 helicase-like C-terminal domain-containing protein)
- ints-1 (Integrator complex subunit 1 RPB2-binding domain-containing protein)
- ints-2 (INTegrator complex Subunit homolog)
- ints-4 (Integrator complex subunit 4/Protein SIEL C-terminal Ig-like domain-containing protein)
- ints-7 (Integrator complex subunit 7)
- leo-1 (RNA polymerase-associated protein LEO1)
- lex-1 (Tat-binding homolog 7)
- M106.7 (DNA-directed RNA polymerase III subunit RPC9)
- mdt-8 (Mediator of RNA polymerase II transcription subunit 8)
- mnat-1 (CDK-activating kinase assembly factor MAT1)
- ncbp-1 (Nuclear cap-binding protein subunit 1)
- ncbp-2 (Nuclear cap-binding protein subunit 2)
- pafo-1 (RNA polymerase II-associated factor 1 homolog)
- pcf-11 (CID domain-containing protein;Polyadenylation and cleavage factor homolog 11)
- pqn-51 (Prion-like-(Q/N-rich)-domain-bearing protein)
- rpap-2 (Putative RNA polymerase II subunit B1 CTD phosphatase rpap-2)
- rpb-4 (RNA polymerase Rpb4/RPC9 core domain-containing protein)
- rtfo-1 (RNA polymerase-associated protein RTF1 homolog)
- sig-7 (Peptidyl-prolyl cis-trans isomerase sig-7)
- snpc-1.1 (snRNA-activating protein complex subunit 1)
- snpc-1.2 (SNAPc (Small Nuclear RNA Activating Complex) homolog)
- snpc-1.3 (SNAPc (Small Nuclear RNA Activating Complex) homolog)
- snpc-1.4 (snRNA-activating protein complex subunit 1)
- snpc-3.1 (snRNA-activating protein complex subunit 3)
- snpc-3.2 (snRNA-activating protein complex subunit 3)
- snpc-3.4 (snRNA-activating protein complex subunit 3)
- snpc-4 (snRNA-activating protein complex subunit 4 homolog)
- spt-16 (FACT complex subunit spt-16)
- spt-4 (Transcription elongation factor SPT4)
- spt-5 (Transcription elongation factor SPT5)
- ssup-72 (RNA polymerase II subunit A C-terminal domain phosphatase ssup-72)
- T01C3.2 (Transcription and mRNA export factor ENY2)
- T13F2.2 (Putative RNA polymerase II transcriptional coactivator)
- taf-1 (Bromo domain-containing protein;Transcription initiation factor TFIID subunit 1)
- taf-10 (Transcription initiation factor TFIID subunit 10)
- taf-11.1 (Transcription initiation factor TFIID subunit 11)
- taf-11.2 (Transcription initiation factor TFIID subunit 11)
- taf-11.3 (Transcription initiation factor TFIID subunit 11)
- taf-12 (Transcription initiation factor TFIID subunit 12)
- taf-13 (Transcription initiation factor TFIID subunit 13)
- taf-2 (Transcription initiation factor TFIID subunit 2)
- taf-5 (Transcription initiation factor TFIID subunit 5)
- taf-6.1 (TAF (TBP-associated transcription factor) family;TAF6 C-terminal HEAT repeat domain-containing protein;Transcription initiation factor TFIID subunit 6)
- taf-6.2 (TAF6 C-terminal HEAT repeat domain-containing protein)
- taf-7.1 (TAFII55 protein conserved region domain-containing protein)
- taf-7.2 (TAFII55 protein conserved region domain-containing protein)
- taf-8 (Transcription initiation factor TFIID subunit 8)
- taf-9 (Transcription initiation factor TFIID subunit 9)
- tag-342 (transcription initiation factor TFIID subunit 13 family protein)
- tam-1 (RING-type domain-containing protein)
- tbp-1 (TATA-box-binding protein)
- tceb-3 (Transcription elongation factor B polypeptide 3)
- tfbm-1 (Dimethyladenosine transferase 1, mitochondrial)
- tftc-1 (GTF3C1 extended winged-helix domain-containing protein)
- tftc-3 (TPR_REGION domain-containing protein)
- tftc-5 (General transcription factor 3C polypeptide 5)
- tif-1A (RNA polymerase I-specific transcription initiation factor tif-1A)
- tlf-1 (TATA box-binding protein-like 1)
- ttb-1 (Transcription initiation factor IIB)
- ttx-1 (Homeobox protein ttx-1)
- vep-1 (Myb-like domain-containing protein)
- W09C3.4 (putative DNA-directed RNA polymerase III subunit RPC6)
- wdr-5.1 (WD repeat-containing protein wdr-5.1)
- xpb-1 (General transcription and DNA repair factor IIH helicase/translocase subunit XPB)
- xpd-1 (General transcription and DNA repair factor IIH helicase subunit XPD)
- xrn-2 (5'-3' exoribonuclease 2 homolog)
- Y106G6D.5 (Helicase ATP-binding domain-containing protein)
- Y47G6A.9 (DNA-directed RNA polymerase III subunit)
- Y48E1B.3 (Geranylgeranyl transferase type I subunit beta;Geranylgeranyl transferase type-1 subunit beta;Prenyltransferase alpha-alpha toroid domain-containing protein)

Identifier: GO:0006351
Synonyms: DNA-dependent transcription; transcription, DNA-dependent; transcription, DNA-templated
Parent terms: is a RNA biosynthetic process; part of gene expression
Child terms with annotated genes: promoter clearance during DNA-templated transcription (1); DNA-templated transcription initiation (77); DNA-templated transcription termination (29); DNA-templated transcription elongation (34); transcription by RNA polymerase I (16); transcription by RNA polymerase II (96); transcription by RNA polymerase III (31); mitochondrial transcription (3); mRNA transcription (4); snRNA transcription (11); rRNA transcription (15); tRNA transcription (5); piRNA transcription (5)
